Measles virus strain HU2: curated Gene Ontology annotations
Source: UniProt-GOA
Evidence codes: ISS sequence or structural similarity

host cell plasma membrane (cellular component, GO:0020002)
- M (Matrix protein): located in, ISS
